Organism: Saccharomyces cerevisiae
Source: YeastCyc, ConsensusPathDB

Genes (4):
- ADE12 (adenylosuccinate synthase)
- ADK2 (adenylate kinase ADK2)
- ADE13 (adenylosuccinase ADE13)
- ADK1 (adenylate kinase ADK1)

Pathway: adenosine ribonucleotides de novo biosynthesis
